Organism: Homo sapiens
Source: TFLink, small-scale evidence

Targets (3):
- CD40 (CD40 molecule): chromatin immunoprecipitation assay, inferred by curator [ReMap, TRRD_via_DoRothEA, TRRUST]; PMID 10823830, 29087512, 29126285, 11752324
- IRF7 (interferon regulatory factor 7): chromatin immunoprecipitation assay, inferred by curator [GTRD, TRRUST]; PMID 29087512, 27924024, 22698399
- SPI1 (Spi-1 proto-oncogene): inferred by curator [FANTOM4_via_DoRothEA]; PMID 7478579, 20211142

Transcription factor: SPIB (Spi-B transcription factor)
